decreased RNA level during cellular response to sulfur starvation
Schizosaccharomyces pombe, PomBase single-locus phenotype annotations

A cell phenotype observed in the vegetative growth phase of the life cycle in which the amount of RNA measured in a cell during a cellular response to sulfur starvation is lower than normal. Total RNA or a specific RNA may be affected.

Identifier: FYPO:0007084
Synonyms: decreased RNA level during cellular response to sulfur depletion; decreased RNA level during cellular response to sulfur deprivation; decreased RNA level during cellular response to sulfur starvation during vegetative growth; decreased RNA level during cellular response to sulphur starvation; decreased RNA level during sulfur starvation; decreased transcript level during cellular response to sulfur starvation
Parent terms: is a decreased RNA level during vegetative growth

Genes whose perturbation gives this phenotype (2):
- SPOM_SPCC417.09C (transcription factor): sdr1delta (deletion, quantitative PCR) PMID:39105351
- zip1 (DNA-binding transcription factor Zip1): zip1-GFP (fusion_or_chimera, Not assayed or wild type, cell growth assay) PMID:28388826
